Relations of Homo sapiens FRAT1 in MSigDB transcription factor motif sets, through Pathway Commons

FRAT1 has its expression controlled by MAZ; ZBTB14.